GO term: structural constituent of ribosome
Species: Rattus norvegicus
Database: Gene Ontology annotations
Description: The action of a molecule that contributes to the structural integrity of the ribosome.
Identifier: GO:0003735
Parent terms: is a structural molecule activity
Aspect: molecular function
Evidence codes: IBA biological aspect of ancestor; IDA direct assay; IEA electronic annotation; IMP mutant phenotype; ISO sequence orthology; ISS sequence or structural similarity; NAS non-traceable author statement; TAS traceable author statement

Genes annotated directly (20):
- Rps19 (ribosomal protein S19): enables, IDA PMID:2116918; IEA; IBA; ISO; 1 more
- Rps28 (ribosomal protein S28): enables, TAS PMID:1679328; IEA; IBA; ISO
- Rps15 (ribosomal protein S15): enables, TAS PMID:2044758; IMP PMID:3378620; IEA; IBA; 1 more
- Rpl41 (ribosomal protein L41): enables, TAS PMID:7575549; IEA; ISO
- Rps14 (ribosomal protein S14): enables, IMP PMID:3378620; IEA; IBA; ISO
- Rpl7 (ribosomal protein L7): enables, IBA; ISO
- Rps23 (ribosomal protein S23): enables, IEA; ISS; IBA; ISO
- Fau (FAU ubiquitin like and ribosomal protein S30 fusion): enables, IBA; ISO
- Rpl13 (ribosomal protein L13): enables, NAS PMID:8198561; IEA; IBA; ISO
- Mrpl10 (mitochondrial ribosomal protein L10): enables, ISS; IBA
- Rplp0 (ribosomal protein lateral stalk subunit P0): enables, IBA; ISO
- Rps10 (ribosomal protein S10): enables, IMP PMID:3378620; IBA; IEA; ISO
- Rpl10 (ribosomal protein L10): enables, IEA; ISS; IBA; ISO
- Mrpl41 (mitochondrial ribosomal protein L41): enables, IEA; ISS; IBA; ISO
- Rps2 (ribosomal protein S2): enables, IMP PMID:3378620; IMP PMID:344063; IEA; IBA; 1 more
- Rpl24 (ribosomal protein L24): enables, IDA PMID:8048931; IEA; IBA; ISO
- Rps6 (ribosomal protein S6): enables, IMP PMID:3378620; IEA; ISO
- Mrps7 (mitochondrial ribosomal protein S7): enables, ISS; IBA
- Rps25 (ribosomal protein s25): enables, IMP PMID:3378620; IBA; IEA; ISO
- Dap3 (death associated protein 3): enables, IBA; IEA; ISO

Genes annotated directly: enables, IEA; IBA (138):
- Rpl22l2 (ribosomal protein L22-like 2)
- LOC120098629 (60S ribosomal protein L29-like)
- Rps15al7 (ribosomal protein S15a like 7)
- Mrps18a (mitochondrial ribosomal protein S18A)
- LOC108353425 (40S ribosomal protein S27-like)
- Rpl30 (ribosomal protein L30)
- Mrpl23 (mitochondrial ribosomal protein L23)
- Mrpl9 (mitochondrial ribosomal protein L9)
- Mrpl24 (mitochondrial ribosomal protein L24)
- LOC120093247 (60S ribosomal protein L29-like)
- Rps20l4 (ribosomal protein S20 like 4)
- Rps29-ps20 (ribosomal protein S29, pseudogene 20)
- Rps2-ps42 (ribosomal protein S2, pseudogene 42)
- Rps18l2 (ribosomal protein S18 like 2)
- Rps15al4 (ribosomal protein S15A-like 4)
- Rps21 (ribosomal protein S21)
- LOC100359613 (60S ribosomal protein L12-like)
- LOC100910714 (60S ribosomal protein L36a-like)
- Rpl38l4 (ribosomal protein L38 like 4)
- Rpl27l7 (ribosomal protein L27 like 7)
- Rps23-ps11 (ribosomal protein S23, pseudogene 11)
- AABR07058937.1
- LOC120100611 (39S ribosomal protein L30, mitochondrial-like)
- Rpl18al1 (ribosomal protein L18A like 1)
- Mrpl41l1 (mitochondrial ribosomal protein L41 like 1)
- Rpl30l2 (ribosomal protein L30-like 2)
- LOC120096991 (60S ribosomal protein L31-like)
- Rpl23al4 (ribosomal protein L23A like 4)
- LOC134486536 (large ribosomal subunit protein uL22-like)
- LOC120093238 (60S ribosomal protein L35-like)
- Rps26-ps13 (ribosomal protein S26, pseudogene 13)
- Rpl27al7 (ribosomal protein L27A like 7)
- Rpl39l3 (ribosomal protein L39 like 3)
- Rpl15l1 (ribosomal protein L15 like 1)
- Rps24l7 (ribosomal protein S24 like 7)
- Mrpl2 (mitochondrial ribosomal protein L2)
- Rps20l1 (ribosomal protein S20 like 1)
- Rps16-ps7 (ribosomal protein S16, pseudogene 7)
- LOC134484088 (large ribosomal subunit protein eL29-like)
- Mrpl3 (mitochondrial ribosomal protein L3)
- Rps28-ps4 (ribosomal protein S28, pseudogene 4)
- Mrpl17 (mitochondrial ribosomal protein L17)
- Mrpl46 (mitochondrial ribosomal protein L46)
- Rps26l6 (ribosomal protein S26 like 6)
- Mrpl32 (mitochondrial ribosomal protein L32)
- LOC100912027 (60S ribosomal protein L27-like)
- Rps8-ps17 (ribosomal protein S8, pseudogene 17)
- LOC108349436 (40S ribosomal protein S2 pseudogene)
- Rpl12l2 (ribosomal protein L12 like 2)
- LOC134480154 (large ribosomal subunit protein eL21-like)
- LOC120100647 (60S ribosomal protein L17-like)
- Mrpl4 (mitochondrial ribosomal protein L4)
- Rps28-ps5 (ribosomal protein S28, pseudogene 5)
- Rps12l4 (ribosomal protein S12-like 4)
- Mrpl30 (mitochondrial ribosomal protein L30)
- Rps12l5 (ribosomal protein S12 like 5)
- Rps16l1 (ribosomal protein S16 like 1)
- LOC108350588 (60S ribosomal protein L23-like)
- Rps26-ps12 (ribosomal protein S26, pseudogene 12)
- Rpl35al6 (ribosomal protein L35A like 6)
- Mrpl27 (mitochondrial ribosomal protein L27)
- Rpl37l4 (ribosomal protein L37 like 4)
- Rpl34l2 (ribosomal protein L34 like 2)
- Rps15al2 (ribosomal protein S15A-like 2)
- Rps26l4 (ribosomal protein S26 like 4)
- Rpl36l2 (ribosomal protein L36 like 2)
- Mrpl22 (mitochondrial ribosomal protein L22)
- LOC120095010 (40S ribosomal protein S19-like)
- Rpl34l1 (ribosomal protein L34 like 1)
- Mrps5 (mitochondrial ribosomal protein S5)
- Mrps25 (mitochondrial ribosomal protein S25)
- LOC120100542 (60S ribosomal protein L17-like)
- Rps3l1 (ribosomal protein S3 like 1)
- Rps13l1 (ribosomal protein S13 like 1)
- LOC120097744 (60S ribosomal protein L37-like)
- Rpl38l1 (ribosomal protein L38 like 1)
- Rps8l1 (ribosomal protein S8 like 1)
- Mrpl16 (mitochondrial ribosomal protein L16)
- Rpl35al7 (ribosomal protein L35A like 7)
- Rpl24l1 (ribosomal protein L24 like 1)
- Rps2-ps17 (ribosomal protein S2, pseudogene 17)
- Rpl39l2 (ribosomal protein L39 like 2)
- Rps27l (ribosomal protein S27-like)
- LOC134486984 (large ribosomal subunit protein eL33-like)
- ENSRNOG00000070133
- Rpl27al2 (ribosomal protein L27A like 2)
- Rps29-ps19 (ribosomal protein S29, pseudogene 19)
- LOC148000303 (large ribosomal subunit protein eL21 pseudogene)
- LOC120101650 (40S ribosomal protein S14-like)
- Rps24-ps17 (ribosomal protein S24, pseudogene 17)
- Rps27l3 (ribosomal protein S27 like 3)
- Rps20l3 (ribosomal protein S20 like 3)
- Rps19l4 (ribosomal protein S19 like 4)
- LOC103690796 (60S ribosomal protein L9-like)
- Rpl15l3 (ribosomal protein L15 like 3)
- LOC120093118 (uncharacterized LOC120093118)
- AABR07026048.1
- LOC100361259 (60S ribosomal protein L13-like)
- Mrpl28 (mitochondrial ribosomal protein L28)
- Rps11l1 (ribosomal protein S11 like 1)
- Rpl22l3 (ribosomal protein L22 like 3)
- Mrpl15 (mitochondrial ribosomal protein L15)
- LOC100362366 (40S ribosomal protein S17-like)
- Rps19l3 (ribosomal protein S19-like 3)
- LOC120103001 (40S ribosomal protein S20-like)
- LOC102548369 (40S ribosomal protein S16-like)
- LOC120095889 (60S ribosomal protein L29-like)
- Rps20l2 (ribosomal protein S20 like 2)
- Rps18l3 (ribosomal protein S18 like 3)
- Rpl8l1 (ribosomal protein L8 like 1)
- Mrpl43 (mitochondrial ribosomal protein L43)
- LOC100359505 (40S ribosomal protein S21-like)
- Rpl27l1 (ribosomal protein L27 like 1)
- Mrps18c (mitochondrial ribosomal protein S18C)
- Rps18l5 (ribosomal protein S18-like 5)
- Rpl35al8 (ribosomal protein L35A like 8)
- Rps12l10 (ribosomal protein S12 like 10)
- Rpl17-ps11 (ribosomal protein L17, pseudogene 11)
- Mrpl19 (mitochondrial ribosomal protein L19)
- Rpl17l5 (ribosomal protein L17 like 5)
- Mrpl12 (mitochondrial ribosomal protein L12)
- LOC134478821 (small ribosomal subunit protein eS26-like)
- Rpl27l2 (ribosomal protein L27 like 2)
- Mrpl11 (mitochondrial ribosomal protein L11)
- Rpl35l1 (ribosomal protein L35 like 1)
- Rps23l1 (ribosomal protein S23 like 1)
- Rpl17l3 (ribosomal protein L17 like 3)
- Rpl38l3 (ribosomal protein L38 like 3)
- AABR07034641.1
- Mrps12 (mitochondrial ribosomal protein S12)
- Rpl35al5 (ribosomal protein L35A like 5)
- LOC100365839 (40S ribosomal protein S3a-like)
- Rps29-ps21 (ribosomal protein S29, pseudogene 21)
- Rpl38l5 (ribosomal protein L38 like 5)
- Rpl14l2 (ribosomal protein L14 like 2)
- Rpl10-ps14 (ribosomal protein L10, pseudogene 14)
- Mrpl13 (mitochondrial ribosomal protein L13)
- Rps24l3 (ribosomal protein S24 like 3)

Genes annotated directly: enables, IEA; IBA; ISO (109):
- LOC134480843 (large ribosomal subunit protein eL21-like)
- Rpl22 (ribosomal protein L22)
- LOC134480185 (large ribosomal subunit protein eL21-like)
- Rps8 (ribosomal protein S8)
- Rpl37l1 (ribosomal protein L37-like 1)
- Rpl37 (ribosomal protein L37)
- Rpl14 (ribosomal protein L14)
- Rpl23a (ribosomal protein L23A)
- Rpl21 (ribosomal protein L21)
- Rpl12 (ribosomal protein L12)
- Rpl19 (ribosomal protein L19)
- Rpl35 (ribosomal protein L35)
- Rpl29 (ribosomal protein L29)
- Rpl21l3 (ribosomal protein L21 like 3)
- Rpl36 (ribosomal protein L36)
- Rps27a (ribosomal protein S27a)
- Rpl31l7 (ribosomal protein L31 like 7)
- Rps9l1 (ribosomal protein S9 like 1)
- Rpl39l1 (ribosomal protein L39 like 1)
- Rps11 (ribosomal protein S11)
- Rps12l2 (ribosomal protein S12-like 2)
- LOC134480579 (large ribosomal subunit protein eL21-like)
- LOC100364427 (ribosomal protein S12-like)
- Rps12 (ribosomal protein S12)
- Rpl35a (ribosomal protein L35A)
- Rps5 (ribosomal protein S5)
- Rpl21l6 (ribosomal protein L21 like 6)
- LOC134485591 (large ribosomal subunit protein eL21-like)
- LOC102550734 (60S ribosomal protein L31-like)
- LOC134484054 (large ribosomal subunit protein eL21)
- Rpl3 (ribosomal protein L3)
- Rps17 (ribosomal protein S17)
- Rpl36al1 (ribosomal protein L36A like 1)
- Rpl23al1 (ribosomal protein L23A like 1)
- Rps26 (ribosomal protein S26)
- Rpl18a (ribosomal protein L18A)
- Rps12l8 (ribosomal protein S12 like 8)
- Rpl23 (ribosomal protein L23)
- Rps4x (ribosomal protein S4, X-linked)
- Rpl38 (ribosomal protein L38)
- Rps16 (ribosomal protein S16)
- Rpl21l2 (ribosomal protein L21 like 2)
- Rpl6 (ribosomal protein L6)
- LOC120097492 (uncharacterized LOC120097492)
- Rpl36l3 (ribosomal protein L36 like 3)
- LOC120093557 (60S ribosomal protein L31-like)
- LOC102550668 (60S ribosomal protein L21-like)
- Rpl31l12 (ribosomal protein L31 like 12)
- Rpl34 (ribosomal protein L34)
- LOC100360522 (ribosomal protein P1-like)
- Rpl27 (ribosomal protein L27)
- Rplp1 (ribosomal protein lateral stalk subunit P1)
- Rps15a (ribosomal protein S15a)
- Rps13 (ribosomal protein S13)
- Rps20 (ribosomal protein S20)
- Rps18l1 (ribosomal protein S18-like 1)
- Rpl27al5 (ribosomal protein L27A like 5)
- Rpl4 (ribosomal protein L4)
- Rpl36a (ribosomal protein L36A)
- LOC120100003 (40S ribosomal protein S12-like)
- Rpl36l5 (ribosomal protein L36 like 5)
- LOC102555453 (60S ribosomal protein L12-like)
- Rps24 (ribosomal protein S24)
- Rpl21l1 (ribosomal protein L21 like 1)
- Rpl31l2 (ribosomal protein L31-like 2)
- LOC134486414 (large ribosomal subunit protein eL21)
- Rpl15 (ribosomal protein L15)
- Rpl9 (ribosomal protein L9)
- Rpl8 (ribosomal protein L8)
- Rpl26 (ribosomal protein L26)
- LOC134480302 (large ribosomal subunit protein eL21-like)
- Rps7 (ribosomal protein S7)
- LOC134486654 (large ribosomal subunit protein eL21-like)
- LOC120103572 (60S ribosomal protein L21-like)
- LOC108350082 (60S ribosomal protein L21 pseudogene)
- LOC134484062 (large ribosomal subunit protein eL21-like)
- Rps9 (ribosomal protein S9)
- Rps29 (ribosomal protein S29)
- Rpl31 (ribosomal protein L31)
- Rps12l7 (ribosomal protein S12-like 7)
- Rpl39 (ribosomal protein L39)
- Rps3 (ribosomal protein S3)
- Rpl31l9 (ribosomal protein L31 like 9)
- LOC100910017 (60S ribosomal protein L31-like)
- LOC120099964 (60S ribosomal protein L21-like)
- LOC134480273 (large ribosomal subunit protein eL21-like)
- Rps12l1 (ribosomal protein S12 like 1)
- LOC134485599 (large ribosomal subunit protein eL21-like)
- Rpl27a (ribosomal protein L27A)
- LOC134485939 (large ribosomal subunit protein eL21-like)
- Rpsa (ribosomal protein SA)
- Rpl5 (ribosomal protein L5)
- Rps12l12 (ribosomal protein S12-like 12)
- Rpl3l (ribosomal protein L3-like)
- Rpl31l15 (ribosomal protein L31 like 15)
- Uba52 (ubiquitin A-52 residue ribosomal protein fusion product 1)
- Rpl18 (ribosomal protein L18)
- Rpl36l7 (ribosomal protein L36 like 7)
- Rpl17 (ribosomal protein L17)
- Rpl11 (ribosomal protein L11)
- LOC134484045 (large ribosomal subunit protein eL21-like)
- Rpl27al3 (ribosomal protein L27A like 3)
- Rpl13a (ribosomal protein L13A)
- Mrps34 (mitochondrial ribosomal protein S34)
- Rps3a (ribosomal protein S3a)
- Rps18 (ribosomal protein S18)
- Rps27 (ribosomal protein S27)
- LOC108351703 (60S ribosomal protein L27a-like)
- Rplp1l1 (ribosomal protein lateral stalk subunit P1 like 1)

Genes annotated directly: enables, IEA (168):
Mrpl14, Mrps21, LOC120101109, Rn28s, Mrps18b, Mrpl35, LOC120102105, ENSRNOG00000066539, LOC103693494, LOC134485594, LOC120096035, Rps12l11, Rna5s8, Mrps9, LOC120093275, LOC120096128, LOC100362400, LOC120094858, LOC120096162, LOC120096079, LOC120101316, Mrps17, AABR07005886.1, LOC120101931, Rna5s4,
LOC100359922, LOC100911728, LOC120096145, Rsl24d1, LOC120094951, Mrpl1, Rpl10al2, Rpl23al8, LOC100360491, Mrpl36, LOC120096022, Rpl10al1, LOC102550534, LOC120096068, LOC120096160, Mrpl37, Mrpl34, Rplp2l2, LOC120101120, Rpl22l1, ENSRNOG00000063280, Rna5s15, LOC120102569, LOC120096057, LOC108349835,
LOC102548890, LOC120101153, LOC120101968, Mrps23, LOC120101142, Rpl30l3, LOC120096025, Rpl22l4, Rps24-ps19, Rna5s13, Rpl35al10, Rpl32l5, Rn5-8s, LOC134480573, LOC120096098, LOC120098712, Rn5s, LOC102553078, LOC120096182, Rpl13l1, LOC120096087, LOC120096165, LOC120099694, LOC120101175, Mrps11,
LOC120101164, LOC120096109, Mrps16, LOC120102558, LOC120096163, Mrps6, Rpl35al3, Mrpl18, Rna5s6, LOC120101393, Rpl31l14, Rpl35al11, Mrps14, LOC120098719, AABR07016623.1, LOC120102552, Mrpl20, Rps17l2, LOC120096161, LOC120098340, ENSRNOG00000070428, LOC134478854, LOC120101382, ENSRNOG00000067804, Rps10l7,
LOC120101131, Rpl37l2, LOC120102580, Mrpl52, LOC120096020, LOC120098721, LOC120096164, LOC100361180, ENSRNOG00000068920, LOC120101197, LOC120102772, LOC120100217, Rplp2l3, Rna5s7, Rpl32l2, LOC120096046, Mrpl47, LOC120098716, LOC120102602, Rpl35al2, LOC120100110, Rpl35l2, Rpl10al3, LOC120096023, Rpl32l3,
Rpl39l4, LOC120094652, LOC120096126, Cnbd2, LOC120093067, LOC120096120, LOC120098717, Rps35al1, LOC120098723, LOC120101979, Rpl5l1, LOC120096149, AABR07029559.1, Rps25l2, Colec11, Rna5s12, AC118772.1, LOC120096021, LOC120101775, Rna5s9, LOC120095374, Rps24-ps18, ENSRNOG00000064104, LOC120096041, Mrpl49,
LOC120102453, Mrps15, LOC120098711, Mrpl55, Rn45s, LOC120096019, Faul1, Rn18s, LOC100910180, Mrps2, Mrps31, LOC120102591, Mrps35, Rpl19l4, Uba52l1, Mrpl33, Mrps30, Rpl23al2

Genes annotated directly: enables, IEA; ISO (15):
Gadd45gip1 LOC120095270 Mrpl51 Rpl10a Rpl10l Rpl23al6 Rpl23al7 Rpl23al9 Rpl28 Rpl28l2 Rpl28l4 Rpl32 Rpl36l6 Rpl37a Rplp2

Genes annotated directly: enables, ISO (6):
- Mrpl45 (mitochondrial ribosomal protein L45)
- Mrpl48 (mitochondrial ribosomal protein L48)
- Mrpl57 (mitochondrial ribosomal protein L57)
- Mrps22 (mitochondrial ribosomal protein S22)
- Mrps28 (mitochondrial ribosomal protein S28)
- Rpl7a (ribosomal protein L7A)

Genes annotated directly: enables, IBA (12):
- ENSRNOG00000064315
- Isg15 (ISG15 ubiquitin-like modifier)
- Mrpl40 (mitochondrial ribosomal protein L40)
- Mrpl54 (mitochondrial ribosomal protein L54)
- Rpl30l1 (ribosomal protein L30-like 1)
- Rpl7l1 (ribosomal protein L7-like 1)
- Rplp0l1 (ribosomal protein lateral stalk subunit P0 like 1)
- Srbd1 (S1 RNA binding domain 1)
- Ubb (ubiquitin B)
- Ubbl1 (ubiquitin B like 1)
- Ubc (ubiquitin C)
- Ubcl1 (ubiquitin C like 1)

Genes annotated directly: enables, IBA; IEA (6):
- Rbs10l2 (ribosomal protein S10 like 2)
- Rps10-ps22 (ribosomal protein S10, pseudogene 22)
- Rps10l2 (ribosomal protein S10-like 2)
- Rps10l6 (ribosomal protein S10 like 6)
- Rps25-ps11 (ribosomal protein S25, pseudogene 11)
- Rps25l3 (ribosomal protein S25 like 3)
